DNA [cytosine-5]-methyltransferase (DNMT)
Therapeutic Target Database, successful target

Synonyms: DNA MTase
Function: This methylase recognizes the double-stranded sequence ccwgg, causes specific methylation on c-2 on both strands.

Drugs by highest clinical status
Approved: Azacitidine (inhibitor)
Phase 3: ASTX727 (inhibitor); S-110 (inhibitor); Curcumin (inhibitor)
Patented: PMID27376512-Compound-MTC-434 (inhibitor); PMID27376512-Compound-CROs (inhibitor); PMID27376512-Compound-PG-11047 (inhibitor); PMID27376512-Compound-PG-11048 (inhibitor)
Investigative: NSC-622444 (inhibitor); NSC-138419 (inhibitor); NSC-319745 (inhibitor); NSC-348926 (inhibitor); NSC-401077 (inhibitor); S-tubercidinylhomocysteine (inhibitor); NSC-106084 (inhibitor); NSC-154957 (inhibitor); NSC-54162 (inhibitor); NSC-57893 (inhibitor); NSC-56071 (inhibitor); NSC-137546 (inhibitor); NSC-623548 (inhibitor); NSC-345763 (inhibitor); NSC-158324 (inhibitor); (L-)-S-adenosyl-L-homocysteine (inhibitor); NSC-622445 (inhibitor)
